Transcription factor: HNRNPA2B1 (heterogeneous nuclear ribonucleoprotein A2/B1)
Species: Homo sapiens
Database: TransmiR v3, ChIP-seq

Level 1: binding at a predicted promoter (3):
- hsa-mir-10396a
- hsa-mir-12136
- hsa-mir-3648-2
